GO term: engulfment of target by autophagosome
Species: Schizosaccharomyces pombe
Database: Gene Ontology annotations
Description: The membrane invagination process by which an autophagosomal membrane surrounds an object that will be degraded by macroautophagy.
Identifier: GO:0061736
Parent terms: is a membrane invagination; part of autophagosome assembly
Aspect: biological process
Evidence codes: IMP mutant phenotype

Genes annotated directly (1):
- hva22 (ER membrane organization protein, HVA22/TB2/DP1 family protein): involved in, IMP (happens during cellular response to nitrogen starvation) PMID:37939137
